Organism: Mus musculus
Source: Gene Ontology annotations
Aspect: biological process
Evidence codes: IEA electronic annotation; IMP mutant phenotype; ISO sequence orthology; ISS sequence or structural similarity

Genes annotated directly (5):
- Brpf1 (bromodomain and PHD finger containing, 1): acts upstream of or within, IMP PMID:27528195
- Creb1 (cAMP responsive element binding protein 1): involved in, ISO; IEA
- Fntb (farnesyltransferase, CAAX box, beta): acts upstream of or within, IMP PMID:23686339
- Nbn (nibrin): involved in, ISS; ISO
- Zmpste24 (zinc metallopeptidase, STE24): acts upstream of or within, IMP PMID:16079796

Further genes annotated to more specific terms (108):
- Prkdc (protein kinase, DNA activated, catalytic polypeptide)
- Cdkn1a (cyclin dependent kinase inhibitor 1A)
- Cdk6 (cyclin dependent kinase 6)
- Sirt6 (sirtuin 6)
- Fgf10
- Abl1 (Abl proto-oncogene 1, non-receptor tyrosine kinase)
- Agt (angiotensinogen)
- Itgb3 (integrin beta 3)
- Ngfr (nerve growth factor receptor (TNFR superfamily, member 16))
- Ereg (epiregulin)
- Gas6 (growth arrest specific 6)
- Dach1 (dachshund family transcription factor 1)
- Pdgfc (platelet-derived growth factor, C polypeptide)
- Trim32 (tripartite motif-containing 32)
- Nf1 (neurofibromin 1)
- Morc3 (microrchidia 3)
- Lig4 (ligase IV, DNA, ATP-dependent)
- Uts2 (urotensin 2)
- Pdgfra (platelet derived growth factor receptor, alpha polypeptide)
- Wnt2 (WNT family member 2)
- Aqp1 (aquaporin 1)
- Ccna2 (cyclin A2)
- Mir744 (microRNA 744)
- Dicer1 (dicer 1, ribonuclease type III)
- Tsc2 (TSC complex subunit 2)
- Fbrs (fibrosin)
- Uts2r (urotensin 2 receptor)
- Pla2g1b (phospholipase A2, group IB, pancreas)
- Dhx9 (DExH-box helicase 9)
- Fbln1 (fibulin 1)
- C1ql4 (complement component 1, q subcomponent-like 4)
- Mrtfa (myocardin related transcription factor A)
- Pdgfb (platelet derived growth factor subunit B)
- Rnaseh2b (ribonuclease H2, subunit B)
- Bax (BCL2-associated X protein)
- Esr1 (estrogen receptor 1 (alpha))
- Ski (ski proto-oncogene)
- Serpine1 (serine (or cysteine) peptidase inhibitor, clade E, member 1)
- Rasa1 (RAS p21 protein activator 1)
- Pdgfd (platelet-derived growth factor, D polypeptide)
- E2f1 (E2F transcription factor 1)
- Mmp9 (matrix metallopeptidase 9)
- Bmi1 (Bmi1 proto-oncogene, polycomb ring finger)
- Cdc73 (cell division cycle 73, Paf1/RNA polymerase II complex component)
- Grk2 (G protein-coupled receptor kinase 2)
- Cd74 (CD74 antigen (invariant polypeptide of major histocompatibility complex, class II antigen-associated))
- Trp53 (transformation related protein 53)
- Jun (Jun proto-oncogene, AP-1 transcription factor subunit)
- Myc (Myc proto-oncogene, bHLH transcription factor)
- Ager (advanced glycosylation end product-specific receptor)
- Cdc6 (cell division cycle 6)
- Ifi30 (interferon gamma inducible protein 30)
- Pparg (peroxisome proliferator activated receptor gamma)
- Fbxo4 (F-box protein 4)
- Nupr1 (nuclear protein transcription regulator 1)
- Lzts2 (leucine zipper, putative tumor suppressor 2)
- Cdk4 (cyclin dependent kinase 4)
- Pdgfrb (platelet derived growth factor receptor, beta polypeptide)
- Ifng (interferon gamma)
- Cd300a (CD300A molecule)
- Lta (lymphotoxin A)
- Btc (betacellulin, epidermal growth factor family member)
- Sod2 (superoxide dismutase 2, mitochondrial)
- Nlrc3 (NLR family, CARD domain containing 3)
- Anxa2 (annexin A2)
- Kmt2c (lysine (K)-specific methyltransferase 2C)
- Pawr (pro-apoptotic WT1 regulator)
- Sfrp1 (secreted frizzled-related protein 1)
- Mif (macrophage migration inhibitory factor (glycosylation-inhibiting factor))
- Trp53inp1 (transformation related protein 53 inducible nuclear protein 1)
- Ctc1 (CTS telomere maintenance complex component 1)
- Pml (promyelocytic leukemia)
- Nras (Nras proto-oncogene, GTPase)
- Fndc3b (fibronectin type III domain containing 3B)
- Dab2ip (disabled 2 interacting protein)
- Agtr2 (angiotensin II receptor, type 2)
- Myb (Myb proto-oncogene, transcription factor)
- Ccnb1 (cyclin B1)
- Wnt1 (WNT family member 1)
- Rasgrf1 (RAS protein-specific guanine nucleotide-releasing factor 1)
- Ddr2 (discoidin domain receptor family, member 2)
- Zmiz1 (zinc finger, MIZ-type containing 1)
- Pdgfa (platelet derived growth factor, alpha)
- Fn1 (fibronectin 1)
- Gstp1 (glutathione S-transferase, pi 1)
- B4galt7 (beta-1,4-galactosyltransferase 7)
- Med25 (mediator complex subunit 25)
- Fth1 (ferritin heavy polypeptide 1)
- Pmaip1 (phorbol-12-myristate-13-acetate-induced protein 1)
- Sphk1 (sphingosine kinase 1)
- Emd (emerin)
- Xrcc4 (X-ray repair complementing 4)
- Socs1 (suppressor of cytokine signaling 1)
- Egf (epidermal growth factor)
- Med31 (mediator complex subunit 31)
- Tgfb1 (transforming growth factor, beta 1)
- Egfr (epidermal growth factor receptor)
- Cripto (cripto, EGF-CFC family member)
- Ptprz1 (protein tyrosine phosphatase receptor type Z, polypeptide 1)
- Wnt5a (WNT family member 5A)
- Wapl (WAPL cohesin release factor)
- Fosl2 (fos-like antigen 2)
- Tgif1 (TGFB-induced factor homeobox 1)
- Kcnn4 (potassium intermediate/small conductance calcium-activated channel, subfamily N, member 4)
- Pex2 (peroxisomal biogenesis factor 2)
- Parp10 (poly (ADP-ribose) polymerase family, member 10)
- Il13 (interleukin 13)
- Igf1 (insulin-like growth factor 1)

GO term: regulation of fibroblast proliferation
Any process that modulates the frequency, rate or extent of multiplication or reproduction of fibroblast cells.
Identifier: GO:0048145
Parent terms: is a regulation of cell population proliferation
Regulates: regulates fibroblast proliferation
Child terms with annotated genes: positive regulation of fibroblast proliferation (72); negative regulation of fibroblast proliferation (38); regulation of hepatic stellate cell proliferation (7); regulation of pancreatic stellate cell proliferation (2)
